Organism: Gallus gallus
Source: Gene Ontology annotations
Aspect: cellular component
Evidence codes: IBA biological aspect of ancestor; IEA electronic annotation

Genes annotated directly (2):
- NEK8 (NIMA related kinase 8): located in, IEA
- NPHP3 (nephrocystin 3): is active in, IBA | located in, IEA

GO term: ciliary inversin compartment
Proximal part of the ciliary shaft to which the inversin protein (also called Inv) specifically localizes. The inversin compartment appears to have a different protein composition than the rest of the cilium, although there is no structure that separates it form the distal part of the cilium.
Identifier: GO:0097543
Synonyms: cilial inversin compartment; cilium inversin compartment; flagellar inversin compartment; flagellum inversin compartment; Inv compartment of the cilium
Parent terms: is a cellular anatomical structure; part of cilium
